Disease: lichen planus
Species: Mus musculus
Database: Rat Genome Database disease ontology annotations
Description: A lichen disease that is located in skin, located in tongue or located in oral mucosa, which presents itself in the form of papules, lesions or rashes.
Identifier: DOID:9201
Synonyms: lichen ruber planus; lichen rubra planus
Parent terms: is a lichen disease
Child terms with annotated genes: Lichen Planus Follicularis (1); Oral Lichen Planus (18)
Evidence codes: IMP mutant phenotype; ISO sequence orthology

Genes annotated directly (5):
- Ripk1 (receptor (TNFRSF)-interacting serine-threonine kinase 1): ISO PMID:20368033
- Cd40 (CD40 antigen): ISO PMID:18050371
- Cat (catalase): ISO PMID:20372767
- Cd40lg (CD40 ligand): ISO PMID:18050371
- Ifng (interferon gamma): IMP PMID:3139020

Further genes annotated to more specific terms (19):
Hephl1, Ccr5, Ccr6, Tlr4, Bmp4, Il18, Trp53, Tlr2, Tlr9, Mir19a, Ccl20, Mir155, Dnmt3b, Il2, Il1a, Mmp2, Cdkn1a, Flg, Dnmt1
